Organism: Homo sapiens
Source: miEAA, miRTarBase mature

microRNAs (1):
- hsa-miR-19b-3p

microRNA set: C11orf96
